# RELA (RELA proto-oncogene, NF-kB subunit)

Organism: Homo sapiens
Source: ChEA3, GTEx co-expression library
Content: the 300 genes whose expression follows the factor's most closely across GTEx samples

Co-expressed genes (300):
YWHAE ARV1 OCIAD1 OTUD6B-AS1 BTRC DYNLL2 LANCL2 FAM169A SNHG33 ABHD10 SNORA70 AGGF1 AASDHPPT RNFT2 KBTBD6 KIF3A KIFAP3 HDHD2 SLC30A9 GDAP1 NXT1 CDK2 SLC10A3 TCEAL5 GBP2
GET1 GDPD1 FUNDC1 FAM217B CCDC106 MKKS PNMA8A SRSF4 MORN4 NOL4 PML BRD4 TSPYL1 CEP15 TRIM37 MAP7D2 ATP6V0E2 SIRT3 KIF21A CDIP1 PGBD5 MLST8 BEX2 DCTN1 TMEM161B-DT
MEGF8 CLCN3 CSMD1 PODXL2 USP46 TNFRSF1A SERP2 NYAP1 ASTN1 ACSL6 SERTAD3 BEX1 PHYHIPL CALM2 OSBPL5 ADORA1 SCAMP5 ATPAF1 TTBK1 CCDC9 SPATA2 ARL6IP1 STAT3 APOO KIF3B
SNHG12 MRFAP1L1 SNORD10 EVI5L MED15 PLSCR3 ABHD14A HACD3 RALYL EFR3B TMEM109 ARID5A HDAC7 PRKCZ KIF1A SCOC MAPRE3 NF2 NRCAM FOXRED2 HSDL1 PREPL GABRB3 EVA1C MAPT
DZIP3 CELF4 MYT1L CACNG7 ANK2 KCNQ2 ALDH5A1 MAPK9 ATP5IF1 BSCL2 NSF GNAO1 RGS7 BRINP1 ACBD5 TSN FRRS1L NR4A2 TCEAL6 TAGLN3 EPB41L1 RIMKLA CHRNB2 UROS CDK5R1
LINC01963 CDK5 KBTBD11 KLHDC10 FAIM2 BEX3 BTBD8 NDRG4 LRRTM3 ATXN10 BEX4 FBLL1 REEP2 CEND1 LINC01649 GDAP1L1 KIAA0319 STAT6 CNNM1 NFS1 WSB2 CPT1C ABAT ASPNAT APBA1
CRTC2 DNAJC6 ABHD8 HMGCLL1 B4GAT1 PNRC1 ATP1A3 STK3 BRSK1 ATP9A CD99P1 CACNA1B STMN3 STOML1 ARNT CEBPD NORAD MAPK10 MAFF THAP10 CADM2 ASPHD1 MANEAL MAPK7 SEC61A2
ARNT2 FRS3 NTPCR TSPYL4 PRKACB SNTG1 SEPTIN3 CASKIN1 ERI3 CALM3 ATCAY CELF5 FLT3LG DLG2 WASF1 PIN1 STING1 SMIM13 BEND6 TRAF6 SCRN3 LRRTM2 DNM1L NAP1L2 NKIRAS1
NR2C2AP LRRC4B SCN2B RNF170 DLG4 EML3 JPH4 TSPAN7 CADPS GRIA2 ATP6V1D SVOP APC2 FAM168A KIF5C NALF1 SBNO2 HCN2 RASSF1 INA GNG3 FOXRED1 ANKRD46 RIMS4 TRIM2
TMEM59L SYT3 CASD1 PPP1R3F VSTM2B SV2A FSD1 PTPN12 SCD5 LMTK3 HDDC2 SYT11 ADAM23 CTNND2 PLEKHB2 PPP2R2C CHST10 ZCCHC17 RAB39B EMD MICA NRSN2 STMN1 DNAL1 GPRASP3
NAPEPLD KIF1B DISP3 PTPRN2 PRRT3 PNMA3 CSRNP3 WDR7 DPYSL4 SMIM10L2A SLC7A14 TERF2IP LSAMP CTXN2 ZNF343 RUNDC3A MAPK8IP2 ASIC1 CPNE6 NDUFA5 NAT14 CDK5R2 PWAR6 RFK RNF157
ANKS1B TMEM179 FAM135B CALM1 CCDC88A FAM216A GRIA3 CSMD3 ZNF415 MIR9-2HG KCNIP4 SNU13 FBXL12 MAP1A RIPPLY2 RUNDC3B TTLL1 ACTL6B SAMD12 HPCAL4 SULT4A1 RAB3A FOSL2 AGPAT3 PRKD2
